# ZNF496

Organism: Homo sapiens
Source: Enrichr library BioPlex 2017
Set type: proteins that physically interact with the named protein or belong to its complex
Resource: http://bioplex.hms.harvard.edu/

Genes (12):
- EDIL3 (EGF like and discoidin domains 3)
- FBL (fibrillarin rRNA 2'-O-methyltransferase)
- FOXD4L6 (forkhead box D4 like 6)
- GTF3C2 (general transcription factor IIIC subunit 2)
- NEUROG3 (neurogenin 3)
- PPAN (peter pan homolog)
- RPS2 (ribosomal protein S2)
- XAGE1A (X antigen family member 1A)
- YY1AP1 (YY1 associated protein 1)
- ZNF232 (zinc finger protein 232)
- ZNF397 (zinc finger protein 397)
- ZSCAN1 (zinc finger and SCAN domain containing 1)
